Gene list: Ventricular Remodeling
Species: Homo sapiens
Database: Harmonizome dataset CTD Gene-Disease Associations
Description: disease cluster belonging to disease group cardiovascular (Genetic Association Database)
Link: http://ctdbase.org/detail.go?type=disease&acc=MESH:D020257
Set type: disease
Association: gene-disease associations by manual literature curation
Measurement: association by literature curation

Genes (132):
- SMAD2 (SMAD family member 2)
- SMAD3 (SMAD family member 3)
- NOS1 (nitric oxide synthase 1)
- TGFB1 (transforming growth factor beta 1)
- ADRA1A (adrenoceptor alpha 1A)
- AGT (angiotensinogen)
- NPPA (natriuretic peptide A)
- NPPB (natriuretic peptide B)
- REN (renin)
- IL6 (interleukin 6)
- VEGFA (vascular endothelial growth factor A)
- EDN1 (endothelin 1)
- TNF (tumor necrosis factor)
- CCL2 (C-C motif chemokine ligand 2)
- GJA1 (gap junction protein alpha 1)
- SERPINE1 (serpin family E member 1)
- BAX (BCL2 associated X, apoptosis regulator)
- MMP2 (matrix metallopeptidase 2)
- TIMP1 (TIMP metallopeptidase inhibitor 1)
- ADRB1 (adrenoceptor beta 1)
- FASLG (Fas ligand)
- BDKRB2 (bradykinin receptor B2)
- IL1B (interleukin 1 beta)
- COL3A1 (collagen type III alpha 1 chain)
- IL10 (interleukin 10)
- AGTR1 (angiotensin II receptor type 1)
- ACTA2 (actin alpha 2, smooth muscle)
- NOS2 (nitric oxide synthase 2)
- MYH7 (myosin heavy chain 7)
- ACE (angiotensin I converting enzyme)
- MMP9 (matrix metallopeptidase 9)
- SLC22A1 (solute carrier family 22 member 1)
- CASP3 (caspase 3)
- NOS3 (nitric oxide synthase 3)
- BCL2 (BCL2 apoptosis regulator)
- BCL2L1 (BCL2 like 1)
- SOD1 (superoxide dismutase 1)
- VCAM1 (vascular cell adhesion molecule 1)
- FN1 (fibronectin 1)
- RYR2 (ryanodine receptor 2)
- ADRB2 (adrenoceptor beta 2)
- HMOX1 (heme oxygenase 1)
- CCN2 (cellular communication network factor 2)
- PPARGC1A (PPARG coactivator 1 alpha)
- MYH6 (myosin heavy chain 6)
- FAS (Fas cell surface death receptor)
- IL1A (interleukin 1 alpha)
- ACE2 (angiotensin converting enzyme 2)
- ADRB3 (adrenoceptor beta 3)
- PPARA (peroxisome proliferator activated receptor alpha)
- COL4A1 (collagen type IV alpha 1 chain)
- INS (insulin)
- PRKCD (protein kinase C delta)
- MAPK1 (mitogen-activated protein kinase 1)
- NFKB1 (nuclear factor kappa B subunit 1)
- PRKCA (protein kinase C alpha)
- IFNG (interferon gamma)
- NPHS1 (NPHS1 adhesion molecule, nephrin)
- COL1A1 (collagen type I alpha 1 chain)
- G6PD (glucose-6-phosphate dehydrogenase)
- CASP9 (caspase 9)
- TLR4 (toll like receptor 4)
- VIM (vimentin)
- ATP2A2 (ATPase sarcoplasmic/endoplasmic reticulum Ca2+ transporting 2)
- PTGS2 (prostaglandin-endoperoxide synthase 2)
- KNG1 (kininogen 1)
- CYBB (cytochrome b-245 beta chain)
- RELA (RELA proto-oncogene, NF-kB subunit)
- SLC2A4 (solute carrier family 2 member 4)
- MAPK3 (mitogen-activated protein kinase 3)
- NCF1 (neutrophil cytosolic factor 1)
- GATA4 (GATA binding protein 4)
- CAT (catalase)
- SMAD7 (SMAD family member 7)
- PLAU (plasminogen activator, urokinase)
- MYC (MYC proto-oncogene, bHLH transcription factor)
- CAV3 (caveolin 3)
- CASP7 (caspase 7)
- AKT1 (AKT serine/threonine kinase 1)
- NOX4 (NADPH oxidase 4)
- CYCS (cytochrome c, somatic)
- APOE (apolipoprotein E)
- ALB (albumin)
- GNAS (GNAS complex locus)
- IFNA1 (interferon alpha 1)
- EGR1 (early growth response 1)
- STAT3 (signal transducer and activator of transcription 3)
- CACNA1C (calcium voltage-gated channel subunit alpha1 C)
- FOXO3 (forkhead box O3)
- EDNRA (endothelin receptor type A)
- LPL (lipoprotein lipase)
- TGFBR2 (transforming growth factor beta receptor 2)
- ARRB2 (arrestin beta 2)
- MAPK9 (mitogen-activated protein kinase 9)
- CYBA (cytochrome b-245 alpha chain)
- RAC1 (Rac family small GTPase 1)
- EGFR (epidermal growth factor receptor)
- APOB (apolipoprotein B)
- CYP2D6 (cytochrome P450 family 2 subfamily D member 6 (gene/pseudogene))
- UCP3 (uncoupling protein 3)
- PPP2CA (protein phosphatase 2 catalytic subunit alpha)
- AGTR2 (angiotensin II receptor type 2)
- CREB1 (cAMP responsive element binding protein 1)
- CPT1A (carnitine palmitoyltransferase 1A)
- AGER (advanced glycosylation end-product specific receptor)
- LEP (leptin)
- SPP1 (secreted phosphoprotein 1)
- CTSD (cathepsin D)
- CYP3A4 (cytochrome P450 family 3 subfamily A member 4)
- FOS (Fos proto-oncogene, AP-1 transcription factor subunit)
- DES (desmin)
- FBXO32 (F-box protein 32)
- ICAM1 (intercellular adhesion molecule 1)
- ABCB1 (ATP binding cassette subfamily B member 1)
- NFE2L2 (NFE2 like bZIP transcription factor 2)
- HSPD1 (heat shock protein family D (Hsp60) member 1)
- SERPINH1 (serpin family H member 1)
- NCF2 (neutrophil cytosolic factor 2)
- TBK1 (TANK binding kinase 1)
- PPARG (peroxisome proliferator activated receptor gamma)
- CD36 (CD36 molecule (CD36 blood group))
- CLU (clusterin)
- TP53 (tumor protein p53)
- SREBF1 (sterol regulatory element binding transcription factor 1)
- FKBP1B (FKBP prolyl isomerase 1B)
- MPO (myeloperoxidase)
- HSPE1 (heat shock protein family E (Hsp10) member 1)
- ADIPOQ (adiponectin, C1Q and collagen domain containing)
- FLT1 (fms related receptor tyrosine kinase 1)
- HSPB1 (heat shock protein family B (small) member 1)
- SPARC (secreted protein acidic and cysteine rich)
- CYP1A1 (cytochrome P450 family 1 subfamily A member 1)
